Organism: Schizosaccharomyces pombe
Source: PomBase single-locus phenotype annotations

Genes whose perturbation gives this phenotype (2):
- pmt3 (small ubiquitin-like modifier pmt3): pmt3-KallR (amino_acid_mutation, Not assayed or wild type, reporter gene assay) PMID:38917328; pmt3-KallR (amino_acid_mutation, Not assayed or wild type, reporter gene assay) PMID:33159083; pmt3-D81R (amino_acid_mutation, Not assayed or wild type, reporter gene assay) PMID:33159083; 1 more
- ulp1 (SUMO deconjugating enzyme Ulp1): ulp1+ (wild_type, Overexpression, reporter gene assay) PMID:33159083

Phenotype: increased replication slippage during replication fork processing
A cell phenotype observed in the vegetative growth phase of the life cycle in which the increase in small deletions or duplications ("replication slippage") that normally results from processing arrested replication forks is enhanced.
Identifier: FYPO:0007537
Synonyms: increased replication slippage during replication fork processing during vegetative growth
Parent terms: is a abnormal replication fork processing
